Organism: Homo sapiens
Source: Enrichr library Rummagene kinases
Set type: gene sets mined from supplementary tables of open-access papers
Resource: https://rummagene.com/

Genes (32):
- ADSL (adenylosuccinate lyase)
- APOBEC2 (apolipoprotein B mRNA editing enzyme catalytic subunit 2)
- CIAPIN1 (cytokine induced apoptosis inhibitor 1)
- COX6B1 (cytochrome c oxidase subunit 6B1)
- EIF1 (eukaryotic translation initiation factor 1)
- ESD (esterase D)
- GATB (glutamyl-tRNA amidotransferase subunit B)
- GGCT (gamma-glutamylcyclotransferase)
- GRHPR (glyoxylate and hydroxypyruvate reductase)
- HDDC2 (HD domain containing 2)
- HOXA10 (homeobox A10)
- IMPA2 (inositol monophosphatase 2)
- IRS1 (insulin receptor substrate 1)
- KRT12 (keratin 12)
- NDUFA9 (NADH:ubiquinone oxidoreductase subunit A9)
- NDUFB5 (NADH:ubiquinone oxidoreductase subunit B5)
- NDUFC1 (NADH:ubiquinone oxidoreductase subunit C1)
- NME4 (NME/NM23 nucleoside diphosphate kinase 4)
- NOL3 (nucleolar protein 3)
- OR1E1 (olfactory receptor family 1 subfamily E member 1)
- OR1E3 (olfactory receptor family 1 subfamily E member 3 (gene/pseudogene))
- RNF139 (ring finger protein 139)
- RPL22 (ribosomal protein L22)
- RUSC1 (RUN and SH3 domain containing 1)
- SLC22A6 (solute carrier family 22 member 6)
- SLC7A2 (solute carrier family 7 member 2)
- THAP11 (THAP domain containing 11)
- TPPP (tubulin polymerization promoting protein)
- UBB (ubiquitin B)
- UBL3 (ubiquitin like 3)
- WWP1 (WW domain containing E3 ubiquitin protein ligase 1)
- YIPF6 (Yip1 domain family member 6)

Set: PMC8200445-JCSM-12-629-s002.xlsx-RET Vs disuse-Down Disuse Only Modules RET
Study: PMC8200445
